autosomal dominant familial hematuria-retinal arteriolar tortuosity-contractures syndrome
Homo sapiens, GenCC gene-disease validity submissions

Identifier: MONDO:0012726

Genes (1):
- COL4A1 (collagen type IV alpha 1 chain): moderate (autosomal dominant, Ambry Genetics); strong (autosomal dominant, Genomics England PanelApp); supportive (autosomal dominant, Orphanet) PMID:18160688 PMID:20301768
